Gene set: thrombin
Species: Homo sapiens
Database: Harmonizome dataset Phosphosite Textmining Biological Term Annotations
Description: Thrombin is a trypsin-like serine protease protein that in humans is encoded by the F2 gene.[2][3] Prothrombin (coagulation factor II) is proteolytically cleaved to form thrombin in the coagulation cascade, which ultimately results in the stemming of blood loss. Thrombin in turn acts as a serine protease that converts soluble fibrinogen into insoluble strands of fibrin, as well as catalyzing many other coagulation-related reactions. (Experimental Factor Ontology, EFO_0003183)
Set type: biological term
Association: protein-biological term associations by occurrence of biological term in abstracts of publications describing phosphosite on protein
Measurement: association by text-mining

Genes (87):
- CHUK (component of inhibitor of nuclear factor kappa B kinase complex)
- F11R (F11 receptor)
- F3 (coagulation factor III, tissue factor)
- AQP4 (aquaporin 4)
- VASP (vasodilator stimulated phosphoprotein)
- MYLK (myosin light chain kinase)
- PTPN6 (protein tyrosine phosphatase non-receptor type 6)
- PRKCD (protein kinase C delta)
- CREB1 (cAMP responsive element binding protein 1)
- CFL1 (cofilin 1)
- PDE3A (phosphodiesterase 3A)
- MPIG6B (megakaryocyte and platelet inhibitory receptor G6b)
- LYN (LYN proto-oncogene, Src family tyrosine kinase)
- SHC1 (SHC adaptor protein 1)
- PAK1 (p21 (RAC1) activated kinase 1)
- PRKAA1 (protein kinase AMP-activated catalytic subunit alpha 1)
- HSPB1 (heat shock protein family B (small) member 1)
- PDE6G (phosphodiesterase 6G)
- PPP1R12A (protein phosphatase 1 regulatory subunit 12A)
- RGS2 (regulator of G protein signaling 2)
- CTNND1 (catenin delta 1)
- RELA (RELA proto-oncogene, NF-kB subunit)
- YES1 (YES proto-oncogene 1, Src family tyrosine kinase)
- GSK3B (glycogen synthase kinase 3 beta)
- MGMT (O-6-methylguanine-DNA methyltransferase)
- MAPK8 (mitogen-activated protein kinase 8)
- P2RX6 (purinergic receptor P2X 6)
- LIMK1 (LIM domain kinase 1)
- CTTN (cortactin)
- ARHGDIA (Rho GDP dissociation inhibitor alpha)
- F2R (coagulation factor II thrombin receptor)
- LY6G6F (lymphocyte antigen 6 family member G6F)
- NOS3 (nitric oxide synthase 3)
- EZR (ezrin)
- ADD1 (adducin 1)
- MYL12B (myosin light chain 12B)
- MAPK14 (mitogen-activated protein kinase 14)
- NAGK (N-acetylglucosamine kinase)
- ANXA2 (annexin A2)
- GSK3A (glycogen synthase kinase 3 alpha)
- ACACA (acetyl-CoA carboxylase alpha)
- EGFR (epidermal growth factor receptor)
- SRC (SRC proto-oncogene, non-receptor tyrosine kinase)
- RPS6KA1 (ribosomal protein S6 kinase A1)
- MAP2K1 (mitogen-activated protein kinase kinase 1)
- PPP1R14A (protein phosphatase 1 regulatory inhibitor subunit 14A)
- PLA2G4A (phospholipase A2 group IVA)
- DOK1 (docking protein 1)
- RPS6KB1 (ribosomal protein S6 kinase B1)
- FLNA (filamin A)
- NFKBIA (NFKB inhibitor alpha)
- PAK2 (p21 (RAC1) activated kinase 2)
- SNAP23 (synaptosome associated protein 23)
- H1-2 (H1.2 linker histone, cluster member)
- RAF1 (Raf-1 proto-oncogene, serine/threonine kinase)
- PLCB3 (phospholipase C beta 3)
- CALD1 (caldesmon 1)
- SYK (spleen associated tyrosine kinase)
- ADK (adenosine kinase)
- AKT1 (AKT serine/threonine kinase 1)
- MAPK1 (mitogen-activated protein kinase 1)
- PLEK (pleckstrin)
- PTK2 (protein tyrosine kinase 2)
- MAPK3 (mitogen-activated protein kinase 3)
- SLC9A1 (solute carrier family 9 member A1)
- CAV1 (caveolin 1)
- HCLS1 (hematopoietic cell-specific Lyn substrate 1)
- F5 (coagulation factor V)
- MSN (moesin)
- CAMK2A (calcium/calmodulin dependent protein kinase II alpha)
- FGB (fibrinogen beta chain)
- PRKD1 (protein kinase D1)
- NCF4 (neutrophil cytosolic factor 4)
- ACVR1B (activin A receptor type 1B)
- MYL9 (myosin light chain 9)
- WNK2 (WNK lysine deficient protein kinase 2)
- ADRA2A (adrenoceptor alpha 2A)
- SELP (selectin P)
- FHOD1 (formin homology 2 domain containing 1)
- PDGFRB (platelet derived growth factor receptor beta)
- IKBKB (inhibitor of nuclear factor kappa B kinase subunit beta)
- ITGB3 (integrin subunit beta 3)
- VTN (vitronectin)
- RGS18 (regulator of G protein signaling 18)
- RAP1GAP2 (RAP1 GTPase activating protein 2)
- PLCG1 (phospholipase C gamma 1)
- MAPT (microtubule associated protein tau)
